TG(18:1(9Z)/22:5(7Z,10Z,13Z,16Z,19Z)/20:2n6)
Homo sapiens, Harmonizome dataset HMDB Metabolites of Enzymes

Link: http://www.hmdb.ca/metabolites/HMDB50248
Set type: metabolite
Association: protein-metabolite associations by manual literature curation
Measurement: association by literature curation

Genes (34):
- CPT1A (carnitine palmitoyltransferase 1A)
- APOA5 (apolipoprotein A5)
- PNLIPRP1 (pancreatic lipase related protein 1)
- CES1 (carboxylesterase 1)
- PNPLA4 (patatin like domain 4, phospholipase and triacylglycerol lipase)
- PNLIP (pancreatic lipase)
- PNPLA3 (patatin like domain 3, 1-acylglycerol-3-phosphate O-acyltransferase)
- MGLL (monoglyceride lipase)
- MOGAT1 (monoacylglycerol O-acyltransferase 1)
- P4HB (prolyl 4-hydroxylase subunit beta)
- LIPA (lipase A, lysosomal acid type)
- CPT2 (carnitine palmitoyltransferase 2)
- MTTP (microsomal triglyceride transfer protein)
- LIPE (lipase E, hormone sensitive type)
- LIPG (lipase G, endothelial type)
- CD36 (CD36 molecule (CD36 blood group))
- MOGAT2 (monoacylglycerol O-acyltransferase 2)
- CPT1B (carnitine palmitoyltransferase 1B)
- APOA4 (apolipoprotein A4)
- LPL (lipoprotein lipase)
- SLC27A1 (solute carrier family 27 member 1)
- CETP (cholesteryl ester transfer protein)
- LIPF (lipase F, gastric type)
- APOA1 (apolipoprotein A1)
- APOB (apolipoprotein B)
- CEL (carboxyl ester lipase)
- PLB1 (phospholipase B1)
- PNLIPRP2 (pancreatic lipase related protein 2 (gene/pseudogene))
- MOGAT3 (monoacylglycerol O-acyltransferase 3)
- DGAT2 (diacylglycerol O-acyltransferase 2)
- APOC3 (apolipoprotein C3)
- LIPC (lipase C, hepatic type)
- DGAT1 (diacylglycerol O-acyltransferase 1)
- APOE (apolipoprotein E)
